Organism: Rattus norvegicus
Source: miEAA, GO Annotations indirect mature

microRNAs (14):
- rno-let-7a-5p
- rno-let-7b-5p
- rno-let-7c-5p
- rno-let-7d-3p
- rno-let-7i-5p
- rno-miR-129-5p
- rno-miR-138-5p
- rno-miR-185-5p
- rno-miR-223-3p
- rno-miR-290
- rno-miR-320-3p
- rno-miR-378a-5p
- rno-miR-382-5p
- rno-miR-92a-3p

microRNA set: Bergmann glial cell differentiation (GO:0060020)
